Factor: TRPS1 (transcriptional repressor GATA binding 1)
Organism: Homo sapiens
Source: ChIP-Atlas target genes
Method: ChIP-seq peaks within 1 kb of the transcription start site, averaged over public experiments; at most 1,000 genes are listed

Genes ranked by mean peak score (1000):
MTRNR2L2, SACK1A, MTRNR2L8, PIP5K1A, SRI, PGK1, RBBP8NL, EPB41L1, SDE2, TRPS1, BATF, SYNRG, GFOD1, ADARB1, SH2B3, WDR74, PIK3C2B, ZBTB20, PTGES, RESF1, SLC60A2, ANKRD1, PKP2, OBSL1, INHA,
GRHL2, FGD3, CTCF, TFF1, ANXA3, ATL2, CAPN1, ALDH3B2, MGP, SLC45A4, NR2F2, NDUFC2-KCTD14, NDUFC2, TRIB1, NBN, BCAR3, TBC1D22A, IVNS1ABP, PDZK1, ARRDC4, TAGLN2, HES1, IGSF9, FAM110A, CLN3,
CALM2, CFAP45, FSCN1, LSMEM1, PPP6R3, CPOX, GBA1, SPATC1L, FBXO11, MED23, GPR137, KRTAP3-1, EPHA4, AHCY, SALL4, NOTCH2NLC, ACP3, HUS1, EHF, TTC6, FOXA1, P2RY6, SRSF1, HK1, DAB2,
CTNNB1, TJP2, VILL, NDUFS7, GTSF1L, CPA4, RNF121, LOC100133315, DPY19L4, SEMA3C, SHC1, CKS1B, NFIB, MIEN1, IKBKG, ZNF433, TASP1, STX16, TRIQK, NOTCH2NLA, WWP1, CRIP2, ADGRF4, RHOBTB2, RGPD2,
CWC25, SLC25A45, ERP27, NOTCH2, ISG20, IRF9, RNF19A, ALG10, PRSS23, NOTCH2NLB, LYPD1, EPS8, PIK3CA, GRB7, TET3, CSTF1, AURKA, HNRNPF, SH3BP4, ME1, UBE3C, RGPD1, DLC1, GSTA4, CXCL8,
PPA1, NPAS4, B4GALT7, DNMBP, ORAI3, MTF2, GOSR2, BZW2, PRSS22, PGAP3, ERBB2, LMCD1, RASEF, ATF3, ZNF584, TFAP2A, SCRIB, TPD52L1, SKIL, ASNSD1, ASDURF, SLC39A13, KRT8, ASCC2, TLE3,
KAT6A, CASC3, MACROD1, IFRD1, ST8SIA1, LAD1, PPP1R11, CYP1B1, MAML3, TMEM41A, TRIB3, ARNT, SYTL5, PABPC4L, CCN2, NEBL, STARD4, PPIP5K2, GIN1, TMEM9, CREBL2, CMTR2, LY6K, PDE4DIP, SLC7A8,
CDS1, STX6, SKIC2, NELFE, CCDC174, THEM4, SMG7, GABPB1, RCOR3, TMEM65, RBM45, POLR3B, NFKBIZ, ANXA9, ZNG1E, TIGD1, EIF4E2, COMMD2, ABT1, NR1H3, RPS3A, RABEP1, CHD1L, CYB5R4, INTS4,
EDN1, SCAND1, CATSPER3, COL21A1, RGPD6, RGPD5, ALG8, IGFL4, RFFL, FAM3C, GATA6, COQ8B, BCAS1, SMARCA5, RASGRP3, HTR5A, ANKRD46, TMPRSS11F, CRYBG1, VEPH1, CTSH, CCN5, USP35, MBNL1, KCTD21,
CAPS2, SLC25A23, TNFAIP8, C1QTNF6, SLC2A3, MRPL44, SERPINE1, SLC44A2, GTF2H2C, LGALSL, KMT2A, GTF2H2C_2, ECT2, ARHGEF5, SLC22A23, PKIB, FLOT1, MYADM, AKIRIN1, SH3TC2, ZNF341, PAK1, INTS12, GSTCD, TSKU,
ZNF76, SSNA1, ANAPC2, TIGAR, PRKAB2, KIFAP3, KCTD14, IKZF2, AURKAIP1, CD55, TGIF1, MTRFR, STX19, NOCT, TDRD7, EPB41L2, CD82, TOP3B, MGST2, ZNF292, GTF2H2, TEF, AGAP3, DGKD, TAF3,
C9orf152, SYBU, OSBPL8, LRRC37A3, BAD, KCNMA1, CDYL, TATDN1, NDUFB9, ZNF451, MMAA, AGK, FOXJ3, SYNPO, SH2B1, NLRX1, NDUFS3, KBTBD4, ZNG1C, OSMR, IQCK, GSE1, FZD1, FHDC1, AXL,
ZNF609, ACP2, CPLX2, POLR2J3, NSFL1C, LPIN1, JRK, PLS3, P2RY2, NIPSNAP1, SMARCD2, ARHGEF35, ZGPAT, ARFRP1, S100A2, RHBDD2, AHCYL2, OSGIN2, NWD1, CCNC, TFAP2C, RGPD8, ATG4D, REPS1, YAP1,
CDKL1, ZNG1F, PHIP, KIAA0319, DAW1, NNMT, ADPGK, PIK3R1, RPL37, TRIM16L, GREB1, TAB3, KDM3A, S100A10, NEDD4, DNPEP, PLA2G4B, HNRNPH1, AP3M2, ARHGAP32, TRIP12, FBXO36, UBE2D1, PRKCE, SYTL2,
PIP4K2B, FXR1, OPA1, DNAJC11, COL12A1, BCL3, PCDH1, WASHC5, NSMCE2, MED10, MCF2L, PKM, DSTYK, CYRIB, SLC44A1, DHRS7, PABIR3, IQSEC3, ARL14, UMAD1, ZNF165, HMGN4, SLC7A2, RFX1, SLC25A24,
PDE4D, NDRG1, CXADR, HS6ST2, IQGAP2, MTA3, H4C12, SRCIN1, YIF1B, CCDC88A, GFUS, GAB2, MTMR14, IDH1, FHL1, TRDMT1, LARP4, ZFP62, NARS2, HSD17B11, C17orf75, TPK1, FAM227B, DTWD1, SAYSD1,
LRRC59, TBL1X, NOXA1, TARP, ATP13A1, CHPT1, TSLIG3B, DEFB124, VIRMA, SPHK2, RPL18, H4C8, USP30, ANXA2R, MRPL39, RBM17, PALM3, SSH2, RGS3, EFCAB5, LASP1, CPSF1, RSF1, AAMDC, ACACA,
NBPF1, SSBP1, RNF39, RPAP3, NIPAL1, CTNNAL1, CNGA1, PPP1R3C, ENOSF1, PDS5A, TCHHL1, TTC39C, ILF3, DTNA, LPIN3, DCP1A, LRBA, CLDN2, BMPR1A, PFDN4, GPR39, ABCD3, ELOVL2, SSU72, HLTF,
DLG3, AKAP9, RELT, ZBTB7A, DAPP1, LAMA3, EIF2D, KRT15, STX18, CISD3, NDUFS6, CHST14, ZNF485, AMOTL2, FBXL18, MAP3K7, LNPEP, ESR1, TC2N, RNF224, SMAD5, MORC4, MKRN2, NUF2, STX7,
KEAP1, MET, RAD54L2, POU5F1, F7, KRT80, CIB3, ITGB1, VEZF1, NFE2L2, PLEKHM3, CRBN, IFRD2, SEMA5B, CRKL, ZNF219, ATAD2, ANKRD40, TNC, PRPF18, EPN3, AGR2, SLC35E2A, FBXL20, RHBDD1,
AXIN2, RFESD, KCNG3, CRLF3, SGO1, XDH, MFAP3L, MIOS, SEMA3B, DHRS3, BRD4, KCTD3, AADAT, STARD3, NUP153, DIAPH1, ARHGEF12, COPS7B, SVIL, GPAM, RUVBL1, EEFSEC, APP, FCHSD2, RANBP2,
LMBRD1, PDCD2L, NUDT3, SMAD7, LYRM1, CDK12, VAMP5, PEX3, CAMP, BAIAP2, UQCC6, ZNF354A, DMXL1, MAST4, COMT, LTO1, CATSPERB, ATAD5, USPL1, HMGB1, PARP4, EPB41L4B, NCOA1, KDM4B, ITGB3BP,
EFCAB7, CEP20, CCDC97, ANKRD36, SLC25A21, ZBTB45, NUDT9, TTC3, MITF, CHMP4B, ABCC5, RGL1, STAT3, CELF1, BNIP3L, NME1-NME2, NME1, ACER3, RAD23B, BIRC2, ZC3H3, ZNF391, PLCB4, ANKRD36C, RRBP1,
RBL2, CD58, TACSTD2, NT5C2, TGFB2, XTBD1, METTL9, TBC1D8B, SIRT5, KANSL3, CDC73, PSMF1, MTRF1L, LOC112694756, TMEM87B, MINDY4B, NAALADL2, GPRC5A, UAP1, IGSF3, CST6, NOL7, G3BP2, ADGRE5, PTP4A1,
NUDT4B, ATG5, COLEC12, ARHGEF28, CFAP206, TTK, HINT1, BRWD1, SGK1, NPEPPS, SNTB1, RAD18, ESYT3, SLC33A1, KIFC2, ZFTRAF1, VTN, SEC13, MRPL16, COPS8, BHLHE40, ZER1, TEFM, RERG, SLX9,
TFAP4, PHLDB2, KDM3B, GMFB, RBIS, FADD, PGC, SCFD1, CORO2A, RNF128, ESRRA, EFCAB14, OVOL2, CTTN, CLIC1, POLR3E, PLS1, GEMIN7, ACOT7, SSBP2, SPPL2A, PPP2R3A, SGMS2, RTTN, PAXBP1,
DCAF10, PDSS2, MRPL21, IGHMBP2, DUSP23, CCNDBP1, NET1, MYORG, DR1, N4BP2, RPAP1, CAPN5, USP32, SC5D, LIMA1, OTUD7B, TBX2, PIP4P2, THAP12, GVQW3, FANCD2, EFCAB6, MRPL40, HIRA, TOR1AIP1,
MEF2A, CYREN, PUM3, DNMT3B, MTRES1, GAS2L1, EIF1B, RBM42, ZNF281, HSD17B7, TDP2, ACOT13, LAMP1, EPOP, TRMT61B, SPTLC1, MISO1, ADAT2, TBL3, ZNF860, OSBPL10, GPR108, RAB12, EPS15, NOC4L,
DDX51, ZNF652, SLC7A6, RBBP5, NUDT4, SYDE2, UNC13D, GPAT4, VGLL4, CDH18, ALG10B, ETFDH, C4orf46, SDHAF3, RUNX1, WWOX, TMTC2, INPP4B, NFYC, CLNS1A, FAM117A, HEBP2, RPN2, MROH8, INO80,
ZFPM1, USP9X, SMARCD3, TADA2A, USP3, NKIRAS1, HBEGF, CDC42EP3, TSEN15, NIPAL2, SIRT1, SEMA4B, SECISBP2, RAD52, NR1D2, TRIP4, NELFB, FEM1C, ATP2C1, GTPBP10, TAS1R1, PRNP, NOL9, KLHL2, BMF,
AP3S1, PPARD, DOP1B, LARP4B, POLB, ALKBH3, TMX4, IRS1, FAM107B, RETREG1, PAIP1, STIM2, SLC35E2B, DDX1, ZNF789, BRIX1, SYT12, RPL23, RHEB, REXO4, MAPK10, GOLGA7, ATP8B1, ZMYND8, SLC24A1,
RPL26L1, INTS14, DDX52, PMF1-BGLAP, PMF1, PRAG1, MNX1, C9orf85, ABHD17B, MROH6, DST, KANK2, C1QTNF9, ARHGAP29, PHACTR2, CDC42EP1, PPP5D1P, MGAT4C, CALM3, PPP1R3B, SRRD, NT5DC3, HPS4, PALMD, DKK1,
NR0B2, KCTD18, KMT2C, ETFA, ATP6V0A4, SPOP, OMA1, DAB1, ZBTB38, PNKD, SLC5A1, NOM1, PICALM, SF3A3, FAM149B1, EID2, ECD, ATP10D, BEND6, XRN1, DIS3L2, SNX18, HIGD1B, IL1RAP, SLC33A2,
MEIS2, FUT1, ANKRD28, SYT1, SMARCAD1, CASP4, SLC41A2, MBD6, XKR7, SHFL, TMEM52B, METAP1, EBAG9, TTC4, ZNF217, ALDH3A2, AAR2, ADIPOQ, RPRD2, ITGB2, GTF3C3, DCLRE1B, AP4B1, KYAT1, MB,
DNAJB2, GSN, GRSF1, SLC16A5, EIF4A2, TRIAP1, RNF166, FRA10AC1, CTU2, SCPEP1, CERS4, ILF2, TSPAN10, NPLOC4, USP38, CYP3A43, ARL4A, TFAM, SNX1, N4BP3, DYSF, PDHX, LRATD2, APIP, FAM156B,
FAM156A, COX16, SRPRB, TP53INP2, NSUN6, GUCA2A, SEC62, GRAMD2B, TRAK2, STRADB, H6PD, ARHGAP24, ALDH3B1, RHOH, SPRED1, IL6ST, HEATR6, TRAPPC9, RPS29, CEP120, ZIC1, TMEM242, RSAD1, CCNP, ATG9B,
GBE1, DDIT4, CDK11A, DRG2, SCARB1, NECTIN3, TUBB2A, STOM, HACD1, DCAF5, ZNF280D, PIGP, SIL1, H2AC15, FOXO3, PAK1IP1, C6orf52, UCHL5, RO60, VPS13B, DMAP1, DCP1B, ZNF461, FMN1, ZBTB37,
LTBR, FBXW2, SREK1, WDR11, BCL7C, ZC3HAV1, SOCS2, NOB1, BLOC1S5, CCDC59, ZNF621, PMM1, RASAL1, MECOM, ZSCAN30, TJP1, ARHGEF17, TMPRSS4, GRHL1, MAFA, GRHL3, BMS1, ABCF3, GCLC, ZNF106,
RTF2, MRPS31, DSP, DGAT1, FBXO32, ZNF3, EIF4A1, CLCN3, CDC7, NDUFAF4, KLHL32, ALS2, ZC3HC1, SPOPL, H3-3B, FAM222B, LEMD2, CEP15, POMZP3, MYC, KRTAP4-9, TPD52, RBSN, PPP1R13L, CDK11B,
RAB27B, MTHFR, MEIG1, CTNNA1, ERLEC1, CLPB, CBLL1, ASB3, ELF1, DYNLT4, KLHL20, NREP, DEDD, TSC1, TRPM4, SLC11A2, RAB30, GFI1B, TTC23, TMEM71, ROCK2, PHF20L1, PDXK, GATAD1, F3
